GO term: negative regulation of RNA biosynthetic process
Species: Sus scrofa
Database: Gene Ontology annotations
Description: Any process that stops, prevents or reduces the frequency, rate or extent of RNA biosynthetic process.
Identifier: GO:1902679
Synonyms: down regulation of RNA anabolism; down regulation of RNA biosynthesis; down regulation of RNA biosynthetic process; down regulation of RNA formation; down regulation of RNA synthesis; down-regulation of RNA anabolism
Parent terms: is a negative regulation of macromolecule biosynthetic process; is a negative regulation of RNA metabolic process; is a regulation of RNA biosynthetic process
Regulates: negatively regulates RNA biosynthetic process
Child terms with annotated genes: negative regulation of single stranded viral RNA replication via double stranded DNA intermediate (4); negative regulation of DNA-templated transcription (862)
Aspect: biological process
Further genes annotated only to more specific terms: 865
Evidence codes: IEA electronic annotation

Genes annotated directly (1):
- INPP5K (inositol polyphosphate-5-phosphatase K): involved in, IEA
